Gene list: Dysgammaglobulinemia
Species: Homo sapiens
Database: Harmonizome dataset DisGeNET Gene-Disease Associations
Description: A selective immunoglobulin deficiency disease that is caused by a reduction in some types of gamma globulins. (Human Disease Ontology, DOID_11702)
Link: https://www.disgenet.org/browser/0/1/0/C0013374
Set type: disease
Association: gene-disease associations curated from genetic association studies
Measurement: genetic association by data aggregation from genome-wide association and other genetic association studies

Genes (9):
- APCS (amyloid P component, serum)
- CD40LG (CD40 ligand)
- IKBKG (inhibitor of nuclear factor kappa B kinase regulatory subunit gamma)
- IKZF1 (IKAROS family zinc finger 1)
- IL4 (interleukin 4)
- MAGT1 (magnesium transporter 1)
- NBN (nibrin)
- SH2D1A (SH2 domain containing 1A)
- XIAP (X-linked inhibitor of apoptosis)
